microRNA set: GO0071526 semaphorin plexin signaling pathway
Species: Mus musculus
Database: miEAA, miRWalk GO mature

microRNAs (10):
- mmu-miR-149-5p
- mmu-miR-17-5p
- mmu-miR-181a-5p
- mmu-miR-223-3p
- mmu-miR-24-3p
- mmu-miR-26a-5p
- mmu-miR-30e-5p
- mmu-miR-340-5p
- mmu-miR-34b-5p
- mmu-miR-758-3p
